Disease: USMANI-RIAZUDDIN SYNDROME, AUTOSOMAL RECESSIVE
Species: Rattus norvegicus
Database: Rat Genome Database disease ontology annotations
Description: This disease is a neurodevelopmental disorder characterized by global developmental delay with impaired intellectual development and speech delay, spasticity, and behavioral abnormalities, most commonly aggressive behavior.
Identifier: DOID:9002076
Synonyms: autosomal recessive Usmani-Riazzudin syndrome; USMANI-RIAZUDDIN SYNDROME, AUTOSOMAL RECESSIVE; USRISR
Parent terms: is a Neurodevelopmental Disorders; is a Muscle Spasticity
Evidence codes: ISO sequence orthology

Genes annotated directly (1):
- Ap1g1 (adaptor related protein complex 1 subunit gamma 1): ISO from OMIM; ISO from ClinVar PMID:25741868
